Organism: Caenorhabditis elegans
Source: WormEnrichr library GO Biological Process AutoRIF
Set type: genes linked to the term through PubMed papers that mention both

Genes (86):
act-5, age-1, air-2, arf-1, atn-1, bec-1, brc-1, brd-1, C09F5.1, cash-1, catp-5, catp-6, catp-7, cccp-1, ccpp-1, cdc-42, ced-3, ced-4, cil-7, clec-160, clk-1, cosa-1, daf-16, dpy-27, dyf-18,
dyf-5, eak-7, eat-2, enu-3.1, enu-3.6, evl-20, exc-4, exl-1, fbf-2, gck-1, ges-1, glo-3, him-6, hlh-30, hpl-1, hpl-2, hsf-1, ina-1, lgg-1, lgg-2, lig-4, lmp-1, mafr-1, mai-1, mai-2,
mdt-28, mig-14, mlt-2, mlt-3, mlt-4, myrf-1, myrf-2, nekl-2, nekl-3, npp-11, npp-14, nud-2, pat-3, pat-4, pat-6, rad-51, rpm-1, sid-3, sir-2.1, skn-1, smc-4, syp-3, trak-1, ttll-11, unc-108,
unc-112, unc-5, unc-6, unc-95, unc-97, unc-98, vab-3, xpf-1, xpo-1, Y54E10BR.2, Y82E9BR.3

Gene list: cellular protein localization (GO:0034613)
